Organism: Rattus norvegicus
Source: Rat Genome Database disease ontology annotations
Evidence codes: ISO sequence orthology

Genes annotated directly (1):
- Col8a2 (collagen type VIII alpha 2 chain): ISO from CTD; ISO from OMIM; ISO from ClinVar PMID:25741868

Disease: posterior polymorphous corneal dystrophy 2
A posterior polymorphous corneal dystrophy that has material basis in heterozygous mutation in the COL8A2 gene on chromosome 1p34.3.
Identifier: DOID:0110856
Synonyms: PPCD2
Parent terms: is a autosomal dominant disease; is a posterior polymorphous corneal dystrophy
